regulation of transcription by RNA polymerase I
Canis lupus familiaris, Gene Ontology annotations

Any process that modulates the frequency, rate or extent of transcription mediated by RNA polymerase I.

Identifier: GO:0006356
Synonyms: regulation of transcription from Pol I promoter; regulation of transcription from RNA polymerase I promoter
Parent terms: is a regulation of DNA-templated transcription
Regulates: regulates transcription by RNA polymerase I
Child terms with annotated genes: negative regulation of transcription by RNA polymerase I (5); positive regulation of transcription by RNA polymerase I (17); regulation of transcription of nucleolar large rRNA by RNA polymerase I (11)
Aspect: biological process
Evidence codes: IBA biological aspect of ancestor; IEA electronic annotation

Genes annotated directly (2):
- BNC1 (basonuclin zinc finger protein 1): involved in, IBA; IEA
- PRR7 (proline rich 7, synaptic): involved in, IEA

Further genes annotated to more specific terms (21):
ATF4 CREBBP DHX33 EIF2AK3 ERBB2 HEATR1 IPPK MACROH2A1 MACROH2A2 MAF1 MARS1 MTOR NOL11 NOP53 NUCLEOLIN PWP1 RASL11A SMARCB1 UTP15 WDR43 WDR75
